Oct-2
Homo sapiens, Harmonizome dataset MotifMap Predicted Transcription Factor Targets

POU class 2 homeobox 2. The protein encoded by this gene is a homeobox-containing transcription factor of the POU domain family. The encoded protein binds the octamer sequence 5'-ATTTGCAT-3', a common transcription factor binding site in immunoglobulin gene promoters. Several transcript variants encoding different isoforms have been found for this gene. [provided by RefSeq, Oct 2011] (NCBI Entrez Gene Database, 5452)

Set type: transcription factor
Association: target gene-transcription factor associations predicted using known transcription factor binding site motifs
Measurement: association by computational motif search

Genes (60):
- ADGRL2 (adhesion G protein-coupled receptor L2)
- ANKRD13A (ankyrin repeat domain 13A)
- ATXN1 (ataxin 1)
- BNC2 (basonuclin zinc finger protein 2)
- C12orf57 (chromosome 12 open reading frame 57)
- CDC25B (cell division cycle 25B)
- CDK2 (cyclin dependent kinase 2)
- CEP128 (centrosomal protein 128)
- CPS1 (carbamoyl-phosphate synthase 1)
- CSRNP3 (cysteine and serine rich nuclear protein 3)
- DCT (dopachrome tautomerase)
- DPH1 (diphthamide biosynthesis 1)
- DYNC1I1 (dynein cytoplasmic 1 intermediate chain 1)
- FBXO24 (F-box protein 24)
- FLJ13224 (uncharacterized LOC79857)
- FOXN1 (forkhead box N1)
- GADD45A (growth arrest and DNA damage inducible alpha)
- GCNT2 (glucosaminyl (N-acetyl) transferase 2 (I blood group))
- GPD2 (glycerol-3-phosphate dehydrogenase 2)
- GRAP2 (GRB2 related adaptor protein 2)
- H2AC20 (H2A clustered histone 20)
- H2AC4 (H2A clustered histone 4)
- H2AC6 (H2A clustered histone 6)
- H2AC8 (H2A clustered histone 8)
- H2BC1 (H2B clustered histone 1)
- H2BC10 (H2B clustered histone 10)
- H2BC14 (H2B clustered histone 14)
- H2BC18 (H2B clustered histone 18)
- H2BC3 (H2B clustered histone 3)
- H2BC6 (H2B clustered histone 6)
- H2BC7 (H2B clustered histone 7)
- H2BC9 (H2B clustered histone 9)
- HMX2 (H6 family homeobox 2)
- HOXA1 (homeobox A1)
- KIAA1217 (KIAA1217)
- LOC100505835
- LOC643355
- LYN (LYN proto-oncogene, Src family tyrosine kinase)
- MAST2 (microtubule associated serine/threonine kinase 2)
- MID1IP1 (MID1 interacting protein 1)
- MIR548I4 (microRNA 548i-4)
- MIR9-1HG (MIR9-1 host gene)
- NAV2-AS5 (NAV2 antisense RNA 5)
- NFE2L1 (NFE2 like bZIP transcription factor 1)
- NUDT14 (nudix hydrolase 14)
- NXPH1 (neurexophilin 1)
- POU2F1 (POU class 2 homeobox 1)
- POU3F4 (POU class 3 homeobox 4)
- PRRC2A (proline rich coiled-coil 2A)
- PTCH1 (patched 1)
- SCAF1 (SR-related CTD associated factor 1)
- SH3GL3 (SH3 domain containing GRB2 like 3, endophilin A3)
- SMARCA2 (SWI/SNF related BAF chromatin remodeling complex subunit ATPase 2)
- SPOCD1 (SPOC domain containing 1)
- SPRED1 (sprouty related EVH1 domain containing 1)
- SRF (serum response factor)
- STAC3 (SH3 and cysteine rich domain 3)
- SUCNR1 (succinate receptor 1)
- TMEM39B (transmembrane protein 39B)
- ZHX2 (zinc fingers and homeoboxes 2)
